# starch binding

Organism: Aspergillus nidulans FGSC A4
Source: Gene Ontology annotations
Aspect: molecular function
Evidence codes: IEA electronic annotation

Binding to starch.

Genes annotated directly: enables, IEA (4):
- ANIA_11143 (uncharacterized protein)
- ANIA_07402 (protein glaB)
- ANIA_05463 (uncharacterized protein)
- ANIA_03402 (protein amyB)

Identifier: GO:2001070
Parent terms: is a polysaccharide binding
